Organism: Homo sapiens
Source: Enrichr library PFOCR Pathways 2023
Set type: genes read from a pathway figure of a published paper
Resource: https://pfocr.wikipathways.org/

Genes (9):
BAD IRS2 MDM2 MYC PDK1 PTEN RHEB TSC1 TSC2

Gene set: PMC6158718 F1
Study: PMC6158718
